Relations of Homo sapiens CYLC1 in curated interaction databases, through Pathway Commons

CYLC1 interacts with SLTM (IntAct/BioGRID) [PMID 30021884].